Organism: Homo sapiens
Source: Enrichr library Cancer Cell Line Encyclopedia
Set type: genes highly expressed in a cancer cell line relative to other lines
Resource: https://portals.broadinstitute.org/ccle/home

Genes (103):
- CRNN (cornulin)
- SOX15 (SRY-box transcription factor 15)
- B3GNT7 (UDP-GlcNAc:betaGal beta-1,3-N-acetylglucosaminyltransferase 7)
- KRT13 (keratin 13)
- PTK6 (protein tyrosine kinase 6)
- SMCO1 (single-pass membrane protein with coiled-coil domains 1)
- PORCN (porcupine O-acyltransferase)
- PIWIL1 (piwi like RNA-mediated gene silencing 1)
- CEACAM5 (CEA cell adhesion molecule 5)
- KLC3 (kinesin light chain 3)
- POTEKP (POTE ankyrin domain family member K, pseudogene)
- UPK3B (uroplakin 3B)
- H3-4 (H3.4 histone, cluster member)
- COL4A6 (collagen type IV alpha 6 chain)
- HMGB3P1 (high mobility group box 3 pseudogene 1)
- ZNF219 (zinc finger protein 219)
- SERPINB13 (serpin family B member 13)
- GIMAP6 (GTPase, IMAP family member 6)
- DUOX2 (dual oxidase 2)
- KLK11 (kallikrein related peptidase 11)
- SPRR2A (small proline rich protein 2A)
- IL18R1 (interleukin 18 receptor 1)
- EFNB1 (ephrin B1)
- SPRR3 (small proline rich protein 3)
- KRT5 (keratin 5)
- CEACAM7 (CEA cell adhesion molecule 7)
- SPRR1A (small proline rich protein 1A)
- CEACAM1 (CEA cell adhesion molecule 1)
- KRT6C (keratin 6C)
- CLCA4 (chloride channel accessory 4)
- GJB5 (gap junction protein beta 5)
- LRRC8A (leucine rich repeat containing 8 VRAC subunit A)
- IL33R (interleukin 33 receptor)
- KBTBD12 (kelch repeat and BTB domain containing 12)
- SACK1C (scaffolding CK1 anchoring protein C)
- TMEM204 (transmembrane protein 204)
- CGA (glycoprotein hormones, alpha polypeptide)
- CXCL17 (C-X-C motif chemokine ligand 17)
- LY6D (lymphocyte antigen 6 family member D)
- LPCAT4 (lysophosphatidylcholine acyltransferase 4)
- ANKRD53 (ankyrin repeat domain 53)
- MMP28 (matrix metallopeptidase 28)
- DHRS9 (dehydrogenase/reductase 9)
- LYLDT1 (lysosomal-lipid droplet tether 1)
- SLC6A14 (solute carrier family 6 member 14)
- SPRR2C (small proline rich protein 2C (pseudogene))
- C1QTNF6 (C1q and TNF related 6)
- CAPNS2 (calpain small subunit 2)
- CSTL1 (cystatin like 1)
- SYT8 (synaptotagmin 8)
- HMGB4 (high mobility group box 4)
- PCDHGB6 (protocadherin gamma subfamily B, 6)
- PICSAR (P38 inhibited cutaneous squamous cell carcinoma associated lincRNA)
- AGBL3 (AGBL carboxypeptidase 3)
- LYNX1 (Ly6/neurotoxin 1)
- CCDC61 (coiled-coil domain containing 61)
- PADI3 (peptidyl arginine deiminase 3)
- FLJ31356
- IL1RN (interleukin 1 receptor antagonist)
- PI3 (peptidase inhibitor 3)
- SLC37A2 (solute carrier family 37 member 2)
- GIMAP4 (GTPase, IMAP family member 4)
- MMP9 (matrix metallopeptidase 9)
- CCDC190 (coiled-coil domain containing 190)
- KRT4 (keratin 4)
- ARHGAP23 (Rho GTPase activating protein 23)
- LILRA1 (leukocyte immunoglobulin like receptor A1)
- THBD (thrombomodulin)
- HSD11B1 (hydroxysteroid 11-beta dehydrogenase 1)
- WFDC5 (WAP four-disulfide core domain 5)
- SOX7 (SRY-box transcription factor 7)
- IGFL1 (IGF like family member 1)
- IDO1 (indoleamine 2,3-dioxygenase 1)
- SPRR1B (small proline rich protein 1B)
- GABRG2 (gamma-aminobutyric acid type A receptor subunit gamma2)
- HS3ST1 (heparan sulfate-glucosamine 3-sulfotransferase 1)
- KRT17 (keratin 17)
- KRT6A (keratin 6A)
- TMEM212 (transmembrane protein 212)
- MUC2 (mucin 2, oligomeric mucus/gel-forming)
- HCAR1 (hydroxycarboxylic acid receptor 1)
- KISS1 (KiSS-1 metastasis suppressor)
- CLCA3P (chloride channel accessory 3, pseudogene)
- PAX7 (paired box 7)
- CXCL11 (C-X-C motif chemokine ligand 11)
- KLK13 (kallikrein related peptidase 13)
- SCGB1A1 (secretoglobin family 1A member 1)
- AQP3 (aquaporin 3 (Gill blood group))
- TSPAN16 (tetraspanin 16)
- KRABD1 (KRAB domain containing 1)
- IL36G (interleukin 36 gamma)
- ADAM8 (ADAM metallopeptidase domain 8)
- CXCL10 (C-X-C motif chemokine ligand 10)
- TMPRSS11D (transmembrane serine protease 11D)
- GARIN5A (golgi associated RAB2 interactor 5A)
- GPR20 (G protein-coupled receptor 20)
- AK8 (adenylate kinase 8)
- IZUMO2 (IZUMO family member 2)
- LOC728978
- ADAM3A (ADAM metallopeptidase domain 3A (pseudogene))
- LOC100505839
- SERPINB3 (serpin family B member 3)
- VSIG2 (V-set and immunoglobulin domain containing 2)

Set: BXPC3 PANCREAS
